Progressive Neurological Conditions (part 6 of 15)
Homo sapiens, PanelApp Australia gene panels (green: diagnostic grade; amber: borderline; red: low evidence)

Parent terms: is a Neurology and neurodevelopmental disorders

Genes on the panel, continued:
- GBA2: green, (biallelic; Spastic paraplegia 46, autosomal recessive, MIM# 614409; MONDO:0013737) PMID:23332916 PMID:23332917; (biallelic; Spastic paraplegia 46, autosomal recessive, MIM#	614409) PMID:23332916 PMID:23332917; (biallelic; Spastic paraplegia 46, autosomal recessive, 614409; SPG46, Spastic paraplegia, cognitive decline, thin corpus callosum, ataxia, cataracts, bulbar dysfunction, a) PMID:20301682 PMID:23332917
- GBE1: green, (biallelic; Glycogen storage disease due to glycogen branching enzyme deficiency MONDO:0009292) PMID:8613547; (biallelic; Glycogen storage disease IV, MIM# 232500; Polyglucosan body disease, adult form MIM#263570) PMID:8613547 PMID:20301758; (biallelic; Polyglucosan body disease, adult form, 263570); (biallelic; Polyglucosan body disease, adult form MIM#263570) PMID:23034915; 2 more
- GBF1 (golgi brefeldin A resistant guanine nucleotide exchange factor 1): green, (monoallelic; Charcot-Marie-Tooth disease, dominant intermediate A, MIM# 606483; Axonal Neuropathy) PMID:32937143
- GBX1: red, (monoallelic; Neurodevelopmental disorder, MONDO:0700092, GBX1-related) PMID:40519143
- GCDH: green, (biallelic; Glutaric aciduria, type I MIM#231670) PMID:25875215; (biallelic; Glutaricaciduria, type I MIM#231670; Organic acidurias) PMID:27604308 PMID:8541831; (biallelic; glutaryl-CoA dehydrogenase deficiency MONDO:0009281) PMID:32777384 PMID:21912879 | amber, (biallelic; Glutaric aciduria, type I, MIM#231670)
- GCH1: green, (biallelic; Hyperphenylalaninemia, BH4-deficient, B, MIM# 233910) PMID:7730309; (both monoallelic and biallelic (but biallelic mutations cause a more severe disease form); Dystonia, DOPA-responsive, with or without hyperphenylalaninemia, MIM# 128230) PMID:7874165 PMID:11113234; (monoallelic; Hereditary spastic paraplegia MONDO:0019064, GCH1-related) PMID:21935284 PMID:24509643; (monoallelic; Dystonia, DOPA-responsive, with or without hyperphenylalaninemia, MIM# 128230) PMID:32170445 PMID:32278297; 1 more | red, (unknown)
- GCLC: green, (biallelic; Hemolytic anemia due to gamma-glutamylcysteine synthetase deficiency MIM#230450; Disorders of the gamma-glutamyl cycle) PMID:27604308 PMID:10515893
- GCM2: green, (biallelic; Hypoparathyroidism, familial isolated 2, MIM# 618883) PMID:32642802 PMID:19940031
- GCSH: green, (biallelic; Multiple mitochondrial dysfunctions syndrome 7, MIM#	620423) PMID:36190515; (biallelic; Multiple mitochondrial dysfunctions syndrome 7, MIM#	620423) PMID:33890291 PMID:36190515 | red, (biallelic; Glycine encephalopathy MIM#605899; Disorders of serine, glycine or glycerate metabolism) PMID:1671321 PMID:27604308
- GDAP1: green, (both monoallelic and biallelic; Charcot-Marie-Tooth disease, axonal, type 2K 607831, MIM# Charcot-Marie-Tooth disease, axonal, with vocal cord paresis, MIM# 607706; Charcot-Marie-Tooth disease) PMID:16172208 PMID:21753178; (both monoallelic and biallelic; Charcot-Marie-Tooth disease, axonal, type 2K	607831, MIM# Charcot-Marie-Tooth disease, axonal, with vocal cord paresis, MIM#	607706; Charcot-Marie-Tooth disease) PMID:16172208 PMID:21753178
- GDAP2: green, (biallelic; Autosomal recessive spinocerebellar ataxia)
- GDF2 (growth differentiation factor 2): red, (monoallelic; Telangiectasia, hereditary hemorrhagic, type 5, MIM# 615506) PMID:23972370
- GEMIN5: green, (biallelic; Neurodevelopmental disorder with cerebellar atrophy and motor dysfunction, OMIM # 619333) PMID:34569062 PMID:33963192
- GET4: red, (biallelic; ?Congenital disorder of glycosylation,, type IIy MIM#620200) PMID:32395830
- GFAP: green, (monoallelic; Alexander disease MONDO:0008752) PMID:34146839; (monoallelic; Alexander disease, MIM#	203450) PMID:11138011 PMID:12034785; (monoallelic; Alexander disease, MIM#	203450); (monoallelic; Alexander disease, 203450; Autosomal Dominant Ataxia)
- GFER: green, (biallelic; Myopathy, mitochondrial progressive, with congenital cataract and developmental delay (MIM#613076)) PMID:28155230 PMID:19409522; (biallelic; Myopathy, mitochondrial progressive, with congenital cataract, hearing loss, and developmental delay (MIM #613076)) PMID:28155230
- GFM1: green, (biallelic; Combined oxidative phosphorylation deficiency 1 MIM#609060) PMID:31680380 PMID:25852744; (biallelic; Combined oxidative phosphorylation deficiency 1; Mitochondrial Leukoencephalopathy)
- GFM2: green, (biallelic; Combined oxidative phosphorylation deficiency 39, OMIM #618397) PMID:22700954 PMID:26016410
- GFPT1: green, (biallelic; Myasthenia, congenital, 12, with tubular aggregates, 610542; Limb-girdle congenital myasthenic syndrome) PMID:21310273 PMID:30635494; (biallelic; Myasthenia, congenital, 12, with tubular aggregates MIM#610542; Limb-girdle congenital myasthenic syndrome) PMID:28712002 PMID:29905857 | amber, (biallelic; Myasthenia, congenital, 12, with tubular aggregates 610542; Leukoencephalopathy) PMID:30635494
- GGT1: amber, (both monoallelic and biallelic; Glutathioninuria MIM#231950; Disorders of the gamma-glutamyl cycle) PMID:31520399 PMID:27604308
- GIGYF2: red, (monoallelic; {Parkinson disease 11} , OMIM # 607688) PMID:18358451 PMID:33239198
- GJA1: green, (biallelic; Hereditary spastic paraplegia; Oculodentodigital dysplasia, 164200, Oculodentodigital dysplasia, autosomal recessive, 257850) PMID:31023660; (both monoallelic and biallelic; Oculodentodigital dysplasia, MIM# 164200) PMID:26444782 PMID:31023660; (both monoallelic and biallelic; Hereditary spastic paraplegia; Oculodentodigital dysplasia, 164200, Oculodentodigital dysplasia, autosomal recessive, 257850) PMID:31023660
- GJB1: green, (x-linked; Charcot-Marie-Tooth neuropathy, X-linked dominant, 1, 302800; Reversible posterior leukoencephalopathy) PMID:31842800; (x-linked; Charcot-Marie-Tooth neuropathy, X-linked dominant, 1, MIM# 302800; MONDO:0010549) PMID:8266101 PMID:17100997
- GJB3: red, (HMSN; erythrokeratodermia variabilis, hearing impairment and peripheral neuropathy)
- GJC2: green, (biallelic; Leukodystrophy, hypomyelinating, 2, MIM#	608804) PMID:15192806 PMID:18094336; (biallelic; Leukodystrophy, hypomyelinating, 2, MIM#	608804) PMID:22669416 PMID:24374284; (biallelic; Hypomyelinating leukodystrophy 2, 608804; Leukodystrophy, hypomyelinating, 2); (biallelic; Leukodystrophy, hypomyelinating, 2, MIM#	608804) | amber, (biallelic; Spastic paraplegia 44, autosomal recessive, MIM#	613206) PMID:19056803 PMID:31431325
- GK: green, (x-linked; Glycerol kinase deficiency MIM#307030; Disorders of glycerol metabolism) PMID:27604308 PMID:8499912
- GLA: green, (x-linked; Fabry disease,	301500); (x-linked; Cardiomyopathy; HSAN/SFN) PMID:19318041 PMID:22497776; (x-linked; Fabry disease, MIM# 301500; MONDO:0010526) PMID:28613767 PMID:33673160; (x-linked; Fabry disease, Fabry disease, cardiac variant,  301500); 1 more | amber, (x-linked; Fabry disease, MIM# 301500) PMID:32734340 PMID:24372060
- GLB1 (galactosidase beta 1): green, (biallelic; GM1-gangliosidosis, type I MIM#230500; GM1-gangliosidosis, type II MIM# 230600) PMID:24156116; (biallelic; GM1-gangliosidosis, type III , MIM#230650; Parkinsonism); (biallelic; GM1 gangliosidosis type 3 MONDO:0009262) PMID:24156116 PMID:35937492; (biallelic; GM1-gangliosidosis, type I, MIM# 230500; GM1-gangliosidosis, type II, MIM# 230600) PMID:1907800 PMID:1909089; 1 more
- GLDC: green, (biallelic; Glycine encephalopathy MIM#605899; Disorders of serine, glycine or glycerate metabolism) PMID:27604308 PMID:2246863; (biallelic; Glycine encephalopathy (MIM#605899)) PMID:27604308 PMID:2246863
- GLI3: green, (monoallelic; Pallister-Hall syndrome, MIM# 146510)
- GLRA1: green, (both monoallelic and biallelic; Hyperekplexia 1, MIM# 149400) PMID:8298642 PMID:16832093
- GLRA2: green, (x-linked; Intellectual developmental disorder, X-linked, syndromic, Pilorge type, MIM# 301076) PMID:35294868
- GLRB: green, (biallelic; Hyperekplexia 2, MIM# 614619) PMID:21391991 PMID:11929858
- GLRX5 (glutaredoxin 5): green, (biallelic; 616860 Anemia, sideroblastic, 3, pyridoxine-refractory; Sideroblastic anaemia - increased serum ferritin) PMID:24003969 PMID:30401706; (biallelic; Spasticity, childhood-onset, with hyperglycinemia	616859) PMID:30770271; (biallelic; Spasticity, childhood-onset, with hyperglycinemia 616859) PMID:30770271; (biallelic; Anaemia, sideroblastic, 3, pyridoxine-refractory, MIM# 616860)
- GLS: green, (both monoallelic and biallelic; Developmental and epileptic encephalopathy 71 MIM#618328; Global developmental delay, progressive ataxia, and elevated glutamine MIM#618412) PMID:30575854 PMID:30970188; (both monoallelic and biallelic; Epileptic encephalopathy, early infantile, 71, MIM# 618328; Infantile cataract, skin abnormalities, glutamate excess, and impaired intellectual development MOND) PMID:30575854 PMID:38622440
- GLT8D1: amber, (monoallelic; Amyotrophic lateral sclerosis) PMID:30811981
- GLUD1: green, (monoallelic; Hyperinsulinism-hyperammonemia syndrome, MIM# 606762) PMID:11214910 PMID:11297618; (biallelic; Hyperinsulinism-hyperammonemia syndrome, MIM# 606762) PMID:11214910 PMID:11297618
- GLUL: green, (both monoallelic and biallelic; Glutamine deficiency, congenital MIM#610015; Developmental and epileptic encephalopathy 116, MIM# 620806) PMID:16267323 PMID:21353613
- GLYAT: red, (biallelic; Neurodevelopmental disorder, MONDO:0700092, GLYAT-related) PMID:40747359
- GLYCTK: green, (biallelic; D-glyceric aciduria MIM#220120; Disorders of serine, glycine or glycerate metabolism) PMID:20949620 PMID:31837836; (biallelic; D-glyceric aciduria, MIM# 220120) PMID:3588091 PMID:30637540
- GM2A: green, (biallelic; GM2-gangliosidosis, AB variant MIM#272750) PMID:28417072 PMID:28192816; (biallelic; GM2-gangliosidosis, AB variant, MIM#	272750); (biallelic; GM2-gangliosidosis, AB variant, MIM#272750)
- GMPPA: green, (biallelic; Alacrima, achalasia, and impaired intellectual development syndrome (MIM# 615510)) PMID:24035193 PMID:28574218 | amber, (biallelic; Alacrima, achalasia, and impaired intellectual development syndrome (MIM# 615510)) PMID:24035193 PMID:28574218
- GMPPB: green, (biallelic; Muscular dystrophy-dystroglycanopathy (limb-girdle), type C, 14	MIM#615352; Limb myalgia) PMID:28456886 PMID:27874200; (biallelic; Muscular dystrophy-dystroglycanopathy (limb-girdle), type C, 14 615352); (biallelic; Muscular dystrophy-dystroglycanopathy (congenital with brain and eye anomalies), type A, 14 (MIM# 615350); Muscular dystrophy-dystroglycanopathy (congenital wit); (biallelic; Muscular dystrophy-dystroglycanopathy (congenital with brain and eye anomalies), type A, 14 615350) PMID:30257713
- GMPR: red, (monoallelic; progressive external ophthalmoplegia) PMID:31600844
- GNA11: red, (monoallelic; Hypocalcemia, autosomal dominant 2, MIM# 615361) PMID:27334330
- GNAI1: green, (monoallelic; Neurodevelopmental disorder with hypotonia, impaired speech, and behavioral abnormalities, MIM# 619854) PMID:28135719 PMID:33473207
- GNAL: green, (monoallelic; Dystonia 25, MIM# 615073; MONDO:0014033) PMID:23222958 PMID:33175450
- GNAO1: green, (monoallelic; Epileptic encephalopathy, early infantile, 17; Neurodevelopmental disorder with involuntary movements) PMID:28747448 PMID:30682224; (monoallelic; movement disorder, MONDO:0005395) PMID:38358016 PMID:35722775; (monoallelic; Neurodevelopmental disorder with involuntary movements, 617493) PMID:28747448 PMID:30682224
- GNAQ: green, (monoallelic; Sturge-Weber syndrome, somatic, mosaic 185300) PMID:34124757 PMID:30920161
- GNAS: green, (monoallelic; Pseudohypoparathyroidism Ib, MIM# 603233) PMID:28296742 PMID:35600030
- GNB1: green, (monoallelic; Intellectual developmental disorder, autosomal dominant 42, MIM# 616973) PMID:32134617; (monoallelic; Mental retardation, autosomal dominant 42, MIM# 616973; Myoclonus dystonia) PMID:30194818 PMID:27108799
- GNB4: green, (monoallelic; Charcot-Marie-Tooth disease, dominant intermediate F, MIM# 615185; MONDO:0014074) PMID:23434117 PMID:28642160
- GNB5: green, (biallelic; gnb5-related intellectual disability-cardiac arrhythmia syndrome MONDO:0014953; Lodder-Merla syndrome, type 1, with impaired intellectual development and cardia) PMID:27523599 PMID:27677260
- GNE (glucosamine (UDP-N-acetyl)-2-epimerase/N-acetylmannosamine kinase): green, (biallelic; Nonaka myopathy (MIM#605820)) PMID:22883483 PMID:20301439; (biallelic; Nonaka myopathy 605820; Sialuria MIM#269921) PMID:12177386 PMID:12473753; (biallelic; Nonaka myopathy, MIM#	605820) | red, (biallelic; Amyotrophic lateral sclerosis) PMID:29086072
- GNMT: green, (biallelic; Glycine N-methyltransferase deficiency MIM#606664; Disorders of the metabolism of sulphur amino acids) PMID:11810299 PMID:14739680
- GNPAT: green, (unknown)
- GNPTAB: green, (biallelic; GNPTAB-mucolipidosis MONDO:0100122; Mucolipidosis II alpha/beta, MIM# 252500)
- GNPTG: green, (biallelic; Mucolipidosis III gamma, MIM# 252605; MONDO:0009652) PMID:10712439 PMID:19370764
- GNS: green, (biallelic; Mucopolysaccharidosis type IIID, MIM# 252940; Sanfilippo syndrome type D, MONDO:0009658) PMID:12573255 PMID:12624138
- GORAB: green, (biallelic; Geroderma osteodysplasticum MIM#231070) PMID:28807865
- GOSR2: green, (biallelic; Epilepsy, progressive myoclonic 6 , MIM#614018) PMID:21549339 PMID:24458321; (biallelic; Epilepsy, progressive myoclonic 6, 614018; Progressive myoclonic epilepsy 6, 614018)
- GOT2: green, (biallelic; Epileptic encephalopathy, early infantile, 82, MIM#	618721) PMID:31422819
- GPAA1: green, (biallelic; Glycosylphosphatidylinositol biosynthesis defect 15, 617810); (biallelic; Glycosylphosphatidylinositol biosynthesis defect 15, MIM#	617810) PMID:29100095; (biallelic; Glycosylphosphatidylinositol biosynthesis defect 15, MIM# 617810) PMID:29100095
- GPD1: green, (biallelic; Disorders of mitochondrial shuttles and carriers; transient infantile hypertriglyceridemia and hepatosteatosis MONDO:0013771) PMID:29884839 PMID:35988808; (biallelic; Hypertriglyceridemia, transient infantile MIM#614480; glycerol-3-phosphate dehydrogenase deficiency) PMID:32591995 PMID:22226083
- GPHN: green, (both monoallelic and biallelic; Molybdenum cofactor deficiency C, MIM# 615501; Epilepsy) PMID:22040219 PMID:11095995; (biallelic; Molybdenum cofactor deficiency C MIM#615501; Disorders of molybdenum cofactor metabolism) PMID:27604308 PMID:11095995; (biallelic; Disorders of molybdenum cofactor metabolism; sulfite oxidase deficiency due to molybdenum cofactor deficiency type C MONDO:0014212) | red, (biallelic; Molybdenum cofactor deficiency C, MIM# 615501)
- GPR88 (G protein-coupled receptor 88): red, (biallelic; chorea, childhood-onset, with psychomotor retardation MONDO:0014839) PMID:27123486
- GPRC5B: green, (monoallelic; Megalencephalic leukoencephalopathy with subcortical cysts 3 MIM#620447) PMID:37143309
- GPSM2: amber, (biallelic; Chudley-McCullough syndrome, MIM# 604213) PMID:20602914 PMID:22578326
- GPT2: green, (biallelic; Neurodevelopmental disorder with microcephaly and spastic paraplegia, MIM# 616281) PMID:27601654 PMID:25758935; (biallelic; Neurodevelopmental disorder with microcephaly and spastic paraplegia, MIM# 616281) PMID:29882329 PMID:31471722
- GRIA1: green, (monoallelic; Intellectual developmental disorder, autosomal dominant 67, MIM# 619927) PMID:35675825 PMID:38890806
- GRIA2 (glutamate ionotropic receptor AMPA type subunit 2): green, (monoallelic; Intellectual disability; autism) PMID:31300657
- GRIA3: green, (x-linked; Glutamate neurotransmitter disorders; X-linked complex neurodevelopmental disorder MONDO:0100148) PMID:38038360; (x-linked; Intellectual developmental disorder, X-linked, syndromic, Wu type (MIM#300699)) PMID:32977175 PMID:17989220
- GRIA4 (glutamate ionotropic receptor AMPA type subunit 4): green, (monoallelic; Glutamate neurotransmitter disorders; Neurodevelopmental disorder with or without seizures and gait abnormalities MONDO:0060641) PMID:35518358 PMID:29220673; (monoallelic; Neurodevelopmental disorder with or without seizures and gait abnormalities MIM#617864) PMID:35518358 PMID:29220673
- GRID2: green, (biallelic; Spinocerebellar ataxia, autosomal recessive 18, 616204) | red, (monoallelic; Complicated spastic paraplegia) PMID:24122788
- GRIK2: green, (both monoallelic and biallelic; Intellectual developmental disorder, autosomal recessive 6 MIM#611092; Neurodevelopmental disorder with impaired language and ataxia and with or without seizure) PMID:34375587 PMID:17847003
- GRIN1 (glutamate ionotropic receptor NMDA type subunit 1): green, (both monoallelic and biallelic; Neurodevelopmental disorder with or without hyperkinetic movements and seizures, autosomal dominant, MIM# 614254; Neurodevelopmental disorder with or without hy) PMID:29365063 PMID:27164704; (both monoallelic and biallelic; Glutamate neurotransmitter disorders; Complex neurodevelopmental disorder MONDO:0100038) PMID:29365063 PMID:27164704; (both monoallelic and biallelic; Developmental and epileptic encephalopathy 101, MIM# 619814; Neurodevelopmental disorder with or without hyperkinetic movements and seizures, autosomal dominant) PMID:29365063 PMID:27164704
- GRIN2A: green, (monoallelic; Glutamate neurotransmitter disorders; Complex neurodevelopmental disorder MONDO:0100038) PMID:30544257; (both monoallelic and biallelic; Epilepsy, focal, with speech disorder and with or without mental retardation, MIM# 245570) PMID:30544257 PMID:35983985
- GRIN2B: green, (monoallelic; Glutamate neurotransmitter disorders; Complex neurodevelopmental disorder MONDO:0100038) PMID:28377535; (monoallelic; GRIN2B-related complex neurodevelopmental disorder MONDO:0700350; Developmental and epileptic encephalopathy 27 MIM#616139) PMID:28377535
- GRIN2D: green, (monoallelic; Glutamate neurotransmitter disorders; Complex neurodevelopmental disorder MONDO:0100038) PMID:30280376 PMID:27616483; (monoallelic; Epileptic encephalopathy, early infantile, 46, MIM# 617162; intellectual disability) PMID:27616483 PMID:30280376
- GRM1: green, (both monoallelic and biallelic (but biallelic mutations cause a more severe disease form); Cerebellar ataxia MONDO:0000437; Glutamate neurotransmitter disorders) PMID:26308914 PMID:31319223; (biallelic; Spinocerebellar ataxia, autosomal recessive 13; Spinocerebellar ataxia 44, 617691, autosomal recessive spinocerebellar ataxia type 13, 614831)
- GRM7: green, (biallelic; Epilepsy, microcephaly, developmental delay; neurodevelopmental disorder with seizures, hypotonia, and brain imaging abnormalities (NEDSHBA), MIM#618922) PMID:32286009 PMID:32248644
- GRN (granulin precursor): green, (monoallelic; Frontotemporal lobar degeneration with ubiquitin-positive inclusions,	MIM#607485); (monoallelic; frontotemporal dementia and/or amyotrophic lateral sclerosis MONDO:0030923) PMID:18184915 PMID:23596077; (monoallelic; GRN-related frontotemporal lobar degeneration with Tdp43 inclusions MONDO:0011842) PMID:36970046 PMID:36632182; (monoallelic; Frontotemporal lobar degeneration with ubiquitin-positive inclusions, MIM# 607485) PMID:17923627 PMID:20301545; 3 more
- GSN: green, (both monoallelic and biallelic (but biallelic mutations cause a more severe disease form); Amyloidosis, Finnish type MIM#105120) PMID:8684801 PMID:228009 | red, (monoallelic; Amyloidosis, Finnish type MIM#105120)
- GSPT2: green, (x-linked; Neurodevelopmental disorder, MONDO:0700092, GSPT2-related) PMID:28414775 PMID:41420488
- GSS (glutathione synthetase): green, (biallelic; Glutathione synthetase deficiency, MIM# 266130); (biallelic; Glutathione synthetase deficiency MIM#266130; Hemolytic anemia due to glutathione synthetase deficiency MIM#231900) PMID:8896573; (biallelic; Gluthathione synthetase deficiency, MIM# 266130) PMID:15717202
- GSX2: green, (biallelic; Diencephalic-mesencephalic junction dysplasia syndrome 2	618646; Intellectual disability) PMID:31412107 PMID:39119454
- GTF2H5: red, (biallelic; Trichothiodystrophy 3, photosensitive 616395)
- GTF3C3: green, (biallelic; Neurodevelopmental disorder with dysmorphic facies, brain anomalies, and seizures, MIM# 621201)
- GTPBP2 (GTP binding protein 2): green, (biallelic; Jaberi-Elahi syndrome, MIM#617988) PMID:26675814 PMID:29449720 | amber, (biallelic; Jaberi-Elahi syndrome, MIM# 617988) PMID:26675814 PMID:29449720
- GTPBP3: green, (biallelic; Combined oxidative phosphorylation deficiency 23, MIM#616198) PMID:34276756 PMID:25434004; (biallelic; Combined oxidative phosphorylation deficiency 23, MIM#616198) PMID:25434004
- GUCY1A1: green, (biallelic; Moyamoya 6 with achalasia; Moyamoya 6 with achalasia, 615750) PMID:24581742 PMID:26777256
- GUF1: red, (biallelic; Epileptic encephalopathy, early infantile, 40, MIM#	617065) PMID:26486472
- GUK1: green, (biallelic; Mitochondrial DNA depletion syndrome 21, MIM# 621071) PMID:39230499
- GUSB: green, (biallelic; Mucopolysaccharidosis VII, MIM# 253220; MONDO:0009662)
- GYG1: green, (biallelic; ?Glycogen storage disease XV 613507; Polyglucosan body myopathy 2 616199) PMID:25272951 PMID:26652229; (biallelic; Glycogen storage disease XV, MIM# 613507; Polyglucosan body myopathy 2, MIM# 616199) PMID:31791869 PMID:20357282; (biallelic; Polyglucosan body myopathy 2, MIM# 616199; Glycogen storage disease XV , MIM# 613507) PMID:29422440 PMID:32477874
- GYS1: green, (biallelic; Glycogen storage disease 0, muscle, MIM#	611556) PMID:17928598 PMID:19699667; (biallelic; Glycogen storage disease 0, muscle 611556) PMID:17928598 PMID:19699667
- GYS2: green, (biallelic; Glycogen storage disease 0, liver (MIM#240600)) PMID:32395408 PMID:28245189
- H3-3A: green, (monoallelic; Bryant-Li-Bhoj neurodevelopmental syndrome 1 MIM#619720) PMID:33268356
- H3-3B: green, (monoallelic; Bryant-Li-Bhoj neurodevelopmental syndrome 2 MIM#619721) PMID:33268356
- H6PD: amber, (biallelic; Parkinson disease MONDO:0005180) PMID:40959972
- HAAO: green, (biallelic; Vertebral, cardiac, renal, and limb defects syndrome 1 MIM#617660; NAD deficiency) PMID:28792876 PMID:33942433
- HACE1: green, (biallelic; Spastic paraplegia and psychomotor retardation with or without seizures, 616756; MONDO:0014764) PMID:26424145 PMID:26437029 | amber, (biallelic; Spastic paraplegia and psychomotor retardation with or without seizures MIM#616756) PMID:26424145 PMID:26437029
- HADH: green, (biallelic; 3-hydroxyacyl-CoA dehydrogenase deficiency MIM#231530) PMID:25778941 PMID:23430856; (biallelic; 3-hydroxyacyl-CoA dehydrogenase deficiency, MIM# 231530; Hyperinsulinemic hypoglycemia, familial, 4, MIM# 609975)
- HADHA: green, (biallelic; LCHAD deficiency, MIM# 609016); (biallelic; LCHAD deficiency MIM#609016; Trifunctional protein deficiency MIM#609015) PMID:25778941 PMID:7811722; (biallelic; LCHAD deficiency MIM#609016; Mitochondrial trifunctional protein deficiency MIM#609015) PMID:8871579 PMID:23868323
- HADHB (hydroxyacyl-CoA dehydrogenase trifunctional multienzyme complex subunit beta): green, (biallelic; Trifunctional protein deficiency MIM#609015) PMID:25778941 PMID:30682426; (biallelic; Trifunctional protein deficiency, MIM# 609015) PMID:30682426 PMID:28515471 | amber, (biallelic; Mitochondrial Trifunctional Protein Deficiency 2 with Myopathy and Neuropathy MIM#320300) PMID:37388542 PMID:36063482
- HAL: amber, (both monoallelic and biallelic; Histidinemia MIM#235800; Disorders of histidine, tryptophan or lysine metabolism) PMID:27604308 PMID:15806399
- HAMP: green, (biallelic; 613313 Hemochromatosis, type 2B; 613313 HEMOCHROMATOSIS, TYPE 2B) PMID:12915468 PMID:15198949
- HARS1: green, (monoallelic; Charcot-Marie-Tooth disease, axonal, type 2W, MIM# 616625; MONDO:0014711) PMID:26072516 | amber, (biallelic; multisystem ataxic syndrome) PMID:32333447
- HARS2: green, (biallelic; Perrault syndrome 2, MIM# 614926) PMID:31827252 | red, (biallelic; Perrault syndrome 2, MIM#614926); (biallelic; Perrault syndrome 2, MIM#	614926) PMID:31827252
- HAX1: green, (biallelic; Neutropaenia, severe congenital 3, autosomal recessive, MIM# 610738; Kostmann syndrome MONDO:0012548) PMID:17187068 PMID:18611981
- HBB: amber, (biallelic; Sickle cell anemia  603903) PMID:20301551
- HCCS: green, (x-linked; Linear skin defects with multiple congenital anomalies 1, MIM# 309801) PMID:17033964 PMID:30068298 | amber, (other; Linear skin defects with multiple congenital anomalies 1, 309801) PMID:17033964
- HCFC1: green, (x-linked; Mental retardation, X-linked 3 (methylmalonic acidaemia and homocysteinaemia, cblX type) MIM# 309541) PMID:34164576 PMID:24011988
- HCN1: green, (monoallelic; Developmental and epileptic encephalopathy 24, MIM# 615871; Generalized epilepsy with febrile seizures plus, type 10, MIM# 618482) PMID:24747641 PMID:30351409
- HCN2: green, (both monoallelic and biallelic; Generalized epilepsy with febrile seizures plus, type 11, MIM#	602477; Febrile seizures, familial, 2, MIM# 602477) PMID:40468825 PMID:22131395
- HCN4: red, (monoallelic; {Epilepsy, idiopathic generalized, susceptibility to, 18}, MIM#	619521) PMID:30127718 PMID:29588962
- HDAC3: green, (monoallelic; Neurodevelopmental disorder, MONDO:0700092, HDAC3-related) PMID:39047730
- HDAC8: amber, (x-linked; Cornelia de Lange syndrome 5, MIM# 300882)
- HEATR5B: amber, (biallelic; Pontocerebellar hypoplasia MONDO:0020135, HEATR5B-related) PMID:33824466
- HECTD1: green, (monoallelic; Neurodevelopmental disorder MONDO:0700092)
- HECTD4: green, (biallelic; Neurodevelopmental disorder with seizures, spasticity, and complete or partial agenesis of the corpus callosum, MIM# 620250)
- HECW2: green, (monoallelic; Neurodevelopmental disorder with hypotonia, seizures, and absent language, MIM# 617268; intellectual disability) PMID:29807643 PMID:29395664
- HEPACAM: green, (both monoallelic and biallelic (but biallelic mutations cause a more severe disease form); Megalencephalic leukoencephalopathy with subcortical cysts 2A, MIM#	613925; Megalencephalic leukoencephalopathy with subcortical cysts 2B, remitting, with or wi) PMID:21419380 PMID:21419380; (both monoallelic and biallelic (but biallelic mutations cause a more severe disease form); Megalencephalic leukoencephalopathy with subcortical cysts 2A, MIM# 613925; Megalencephalic leukoencephalopathy with subcortical cysts 2B, remitting, with or wi) PMID:21419380 PMID:21419380
- HEPH: red, (x-linked; Iron metabolism defect) PMID:30182051 PMID:30060949
- HEPHL1: red, (biallelic; pili torti-developmental delay-neurological abnormalities syndrome MONDO:0009871) PMID:31125343
- HERC2: green, (biallelic; Mental retardation, autosomal recessive 38 (MIM 615516)) PMID:23065719 PMID:23243086
- HEXA: green, (biallelic; GM2-gangliosidosis, several forms, 272800; Tay-Sachs disease, 272800); (biallelic; GM2-gangliosidosis, several forms, MIM# 272800; Tay-Sachs disease, MIM# 272800); (biallelic; GM2-gangliosidosis, several forms 272800; Tay-Sachs disease 272800) PMID:31388111; (biallelic; GM2-gangliosidosis, several forms or Tay-Sachs disease MIM#272800) PMID:31995250 PMID:31076878; 2 more | red, (biallelic; GM2 Gangliosidosis; Tay-Sachs disease)
- HEXB: green, (biallelic; Sandhoff disease, infantile, juvenile, and adult forms, MIM# 268800; MONDO:0010006); (biallelic; Sandhoff disease, infantile, juvenile, and adult forms MIM#268800) PMID:31995250 PMID:24263030; (biallelic; Usually infantile-onset, developmental delay and cognitive decline, visual loss ( cherry red spot ), motor>sensory neuronopathy, hypometric saccades, adult-onse); (biallelic; Sandhoff disease, infantile, juvenile, and adult forms, 268800; Sandhoff disease, 268800)
- HFE: green, (biallelic; 235200 Hemochromatosis; 235200 HEMOCHROMATOSIS, TYPE 1) PMID:18199861
- HGD: green, (biallelic; Alkaptonuria MIM#203500; Disorders of phenylalanine or tyrosine metabolism) PMID:8782815 PMID:27604308
- HGSNAT: green, (biallelic; Mucopolysaccharidosis type IIIC (Sanfilippo C), MIM# 252930; MONDO:0009657) PMID:17033958 PMID:25859010
- HIBADH: red, (biallelic; organic aciduria) PMID:34176136
- HIBCH: green, (biallelic; 3-hydroxyisobutryl-CoA hydrolase deficiency, MIM# 250620) PMID:26026795 PMID:25251209; (biallelic; 3-hydroxyisobutryl-CoA hydrolase deficiency, MIM#	250620) PMID:26026795 PMID:25251209
- HID1: green, (biallelic; Developmental and epileptic encephalopathy 105 with hypopituitarism MIM#619983) PMID:33999436
- HIKESHI: green, (biallelic; Leukodystrophy, hypomyelinating, 13, MIM#616881)
- HINT1: green, (biallelic; Neuromyotonia and axonal neuropathy, autosomal recessive, MIM# 137200; Gamstorp-Wohlfart syndrome, MONDO:0007646) PMID:22961002 PMID:33663550
- HIVEP2: green, (monoallelic; Intellectual developmental disorder, autosomal dominant 43, MIM#	616977) PMID:27003583
- HJV (hemojuvelin BMP co-receptor): green, (biallelic; HFE2A; 602390 HEMOCHROMATOSIS, TYPE 2A) PMID:14982873
- HK1: green, (biallelic; HMSN; Neuropathy, hereditary motor and sensory, Russe type, 605285) PMID:19536174 PMID:26822750; (monoallelic; Neurodevelopmental disorder with visual defects and brain anomalies, MIM#	618547) PMID:40469904 PMID:38617198
- HLCS: green, (biallelic; Holocarboxylase synthetase deficiency, MIM# 253270) PMID:10190325; (biallelic; Holocarboxylase synthetase deficiency, MIM# 253270)
